Organism: Homo sapiens
Source: Harmonizome dataset COMPARTMENTS Text-mining Protein Localization Evidence Scores
Set type: cellular component
Association: protein-cellular component associations from automated text-mining of biomedical literature
Measurement: association by text-mining

Genes (18):
- GPAT2 (glycerol-3-phosphate acyltransferase 2, mitochondrial)
- FA2H (fatty acid 2-hydroxylase)
- CASP14 (caspase 14)
- GPAT3 (glycerol-3-phosphate acyltransferase 3)
- ELOVL4 (ELOVL fatty acid elongase 4)
- GPAM (glycerol-3-phosphate acyltransferase, mitochondrial)
- ABCA12 (ATP binding cassette subfamily A member 12)
- CAMP (cathelicidin antimicrobial peptide)
- ADSL (adenylosuccinate lyase)
- DEFB4A (defensin beta 4A)
- SH3GLB2 (SH3 domain containing GRB2 like, endophilin B2)
- DAND5 (DAN domain BMP antagonist family member 5)
- UGCG (UDP-glucose ceramide glucosyltransferase)
- SMPD2 (sphingomyelin phosphodiesterase 2)
- FLG (filaggrin)
- GBA1 (glucosylceramidase beta 1)
- VEGFA (vascular endothelial growth factor A)
- PLA2G1B (phospholipase A2 group IB)

Set: epidermal lamellar body
A specialized secretory organelle found in keratinocytes and involved in the formation of an impermeable, lipid-containing membrane that serves as a water barrier and is required for correct skin barrier function. (Gene Ontology, GO_0097209)
